subcellular morphology: abnormal
Saccharomyces cerevisiae S288C, Saccharomyces Genome Database phenotype annotations

The size, shape, or appearance of subcellular organelles or structures.

Child terms with annotated genes: subcellular morphology: abnormal (doxepin) (1); subcellular morphology: abnormal (imipramine) (3); subcellular morphology: abnormal (sirolimus) (1); subcellular morphology: abnormal (promethazine) (2); subcellular morphology: abnormal (arsenite(3-)) (1)

Genes whose perturbation gives this phenotype (30):
- SEC14 (phosphatidylinositol/phosphatidylcholine transfer protein SEC14): conditional, classical genetics, elevated temperature (37°C), accumulation of toroid arrangements of pleiomorphic membrane structures; indicative of defective car PMID:18753406
- ATG4 (cysteine protease ATG4): null, classical genetics, nitrogen starvation + 1 mM PMSF, cytosol-containing vesicles accumulate in cytosol PMID:9649430
- VPS4 (AAA family ATPase VPS4): dominant negative, classical genetics, accumulation of a pre-vacuolar endosome-like compartment PMID:9211789; null, classical genetics, exaggerated perivacuolar punctate structure, corresponding to the enlarged late endosome typical of  PMID:15004240
- VPS20 (ESCRT-III subunit protein VPS20): null, classical genetics, accumulates late endosomal compartments PMID:1493335
- SRB5 (Srb5p): null, classical genetics, increased T-body formation PMID:18678648
- SCD6 (Scd6p): null, classical genetics, reduced stress granule formation (Pab1-GFP); normal P-body formation (Edc3-mCherry) PMID:35440550
- TEC1 (Tec1p): null, classical genetics, decreased T-body formation PMID:18678648
- MON2 (Mon2p): null, classical genetics, enlarged aberrant membrane structures PMID:16219684
- SEC7 (Arf family guanine nucleotide exchange factor SEC7): conditional, classical genetics, elevated temperature (37°C), abnormal pre-autophagosomal structure (PAS) morphology, as visualized by GFP-Atg8p fluorescence PMID:15004240
- STP22 (ubiquitin-binding ESCRT-I subunit protein STP22): null, classical genetics, exaggerated perivacuolar punctate structure, corresponding to the enlarged late endosome typical of  PMID:15004240
- IVY1 (Ivy1p): overexpression, classical genetics, massive accumulation of multivesicular bodies PMID:12553664
- ATG18 (phosphoinositide binding protein ATG18): null, classical genetics, starvation, larger punctae PMID:22144692
- DGK1 (diacylglycerol kinase): overexpression, classical genetics, enlargement of ER-like membrane structures PMID:11481671
- VPS15 (ubiquitin-binding serine/threonine protein kinase VPS15): reduction of function, classical genetics, accumulates aberrant membrane-enclosed organelles PMID:2676511
- SEC12 (Sar family guanine nucleotide exchange factor SEC12): conditional, classical genetics, elevated temperature (37°C), abnormal pre-autophagosomal structure (PAS) morphology, as visualized by GFP-Atg8p fluorescence PMID:15004240
- VPS27 (ESCRT-0 subunit protein VPS27): unspecified, classical genetics, accumulation of a prevacuolar-like organelle, corresponding to the enlarged late endosome, and also  PMID:1493335; null, classical genetics, exaggerated perivacuolar punctate structure, corresponding to the enlarged late endosome typical of  PMID:15004240
- VPS28 (ESCRT-I subunit protein VPS28): null, classical genetics, exaggerated perivacuolar punctate structure, corresponding to the enlarged late endosome typical of  PMID:15004240
- TAF14 (TATA-binding protein-associated factor TAF14): null, classical genetics, decreased T-body formation PMID:18678648
- ATG8 (ubiquitin-like protein ATG8): null, classical genetics, nitrogen starvation + 1 mM PMSF, cytosol-containing vesicles accumulate in cytosol PMID:9649430; null, classical genetics, starvation, larger punctae PMID:22144692
- SPT8 (SAGA complex subunit SPT8): null, classical genetics, decreased T-body formation PMID:18678648
- RPO21 (DNA-directed RNA polymerase II core subunit RPO21): conditional, classical genetics, increased T-body formation PMID:18678648
- SPB1 (27S pre-rRNA (guanosine2922-2'-O)-methyltransferase): null, classical genetics, reduced stress granule formation (Pab1-GFP); normal P-body formation (Edc3-mCherry) PMID:35440550
- SNF2 (SWI/SNF catalytic subunit SNF2): null, classical genetics, decreased T-body formation PMID:18678648
- SRB2 (Srb2p): null, classical genetics, increased T-body formation PMID:18678648
- SPT21 (Spt21p): null, classical genetics, increased T-body formation PMID:18678648; null, large-scale survey, increased T-body formation PMID:18678648
- VPS24 (ESCRT-III subunit protein VPS24): null, classical genetics, accumulates late endosomal compartments PMID:1493335
- SPT3 (transcriptional regulator SPT3): null, classical genetics, decreased T-body formation PMID:18678648
- MED1 (Med1p): null, classical genetics, increased T-body formation PMID:18678648
- CSE2 (Cse2p): null, classical genetics, increased T-body formation PMID:18678648
- BOS1 (Bos1p): repressible, classical genetics, accumulation of 40-60 nm secretory vesicles PMID:2007627

Further genes annotated to more specific terms (5):
- CUZ1 (Cuz1p)
- FPR4 (peptidylprolyl isomerase FPR4)
- PAT1 (deadenylation-dependent mRNA-decapping factor PAT1)
- SSN8 (cyclin-dependent protein serine/threonine kinase regulator SSN8)
- VPS13 (membrane morphogenesis protein VPS13)
